positive regulation of positive chemotaxis
Macaca mulatta, Gene Ontology annotations

Any process that activates or increases the frequency, rate or extent of the directed movement of a motile cell or organism towards a higher concentration in a concentration gradient of a specific chemical.

Identifier: GO:0050927
Synonyms: up regulation of positive chemotaxis; up-regulation of positive chemotaxis; upregulation of positive chemotaxis
Parent terms: is a positive regulation of chemotaxis; is a regulation of positive chemotaxis
Regulates: positively regulates positive chemotaxis
Child terms with annotated genes: induction of positive chemotaxis (10)
Aspect: biological process
Evidence codes: IEA electronic annotation

Genes annotated directly: involved in, IEA (7):
- VEGFA (vascular endothelial growth factor A)
- F2RL1 (F2R like trypsin receptor 1)
- F7 (coagulation factor VII)
- NTRK3 (neurotrophic receptor tyrosine kinase 3)
- KDR (kinase insert domain receptor)
- F3 (coagulation factor III, tissue factor)
- CDH13 (cadherin 13)

Further genes annotated to more specific terms (9):
CXCL12, CXCL8, IL16, NTF3, PGF, SCG2, VEGFB, VEGFC, VEGFD
